# Unilateral chest hypoplasia

Organism: Homo sapiens
Source: Human Phenotype Ontology gene annotations

Genes with this phenotype in their diseases (1):
- MBTPS2 (membrane bound transcription factor peptidase, site 2): IFAP syndrome 1, with or without BRESHECK syndrome (OMIM:308205)

Identifier: HP:0005254
Synonyms: Small chest on one side; Underdeveloped chest on one side
Parent terms: is a Thoracic hypoplasia
